Organism: Rattus norvegicus
Source: Gene Ontology annotations
Aspect: molecular function
Evidence codes: IBA biological aspect of ancestor; IEA electronic annotation; ISO sequence orthology

Genes annotated directly (4):
- Bbs1 (Bardet-Biedl syndrome 1): enables, IEA; ISO
- Ptch1 (patched 1): enables, ISO
- Ptch2 (patched 2): enables, IBA; IEA; ISO
- Tmed2 (transmembrane p24 trafficking protein 2): enables, ISO

GO term: smoothened binding
Binding to a smoothened (smo) protein, which interacts with patched to transmit hedgehog signals.
Identifier: GO:0005119
Synonyms: smo binding
Parent terms: is a G protein-coupled receptor binding
